# MP_ABNORMAL_FETAL_LIVER_ERYTHROPOIESIS

Organism: Mus musculus
Source: MSigDB 2026.2.Mm, Mammalian Phenotype Ontology

any anomaly in the process of the formation of enucleated fetal and adult erythrocytes in the fetal liver

Members (30):
- Safb (scaffold attachment factor B)
- Spi1 (Spi-1 proto-oncogene)
- Rcor1 (REST corepressor 1)
- Hlx (H2.0-like homeobox)
- Maea (macrophage erythroblast attacher)
- Jarid2 (jumonji and AT-rich interaction domain containing 2)
- Dnase2a (deoxyribonuclease II alpha)
- Lig1 (ligase I, DNA, ATP-dependent)
- Rpl38 (ribosomal protein L38)
- Son (Son DNA binding protein)
- Tmem14c (transmembrane protein 14C)
- Ikzf1 (IKAROS family zinc finger 1)
- Epor (erythropoietin receptor)
- Cdk5rap2 (CDK5 regulatory subunit associated protein 2)
- Senp1 (SUMO1/sentrin specific peptidase 1)
- Lhx2 (LIM homeobox protein 2)
- Tal1 (T cell acute lymphocytic leukemia 1)
- Kat6a (K(lysine) acetyltransferase 6A)
- Runx1 (runt related transcription factor 1)
- Epo (erythropoietin)
- Chd2 (chromodomain helicase DNA binding protein 2)
- Fen1 (flap structure specific endonuclease 1)
- Irf2bp2 (interferon regulatory factor 2 binding protein 2)
- Gfi1b (growth factor independent 1B)
- Tmod3 (tropomodulin 3)
- Hoxb6 (homeobox B6)
- Katnb1 (katanin p80 (WD40-containing) subunit B 1)
- Tcea1 (transcription elongation factor A (SII) 1)
- Zfpm1 (zinc finger protein, multitype 1)
- Jmjd6 (jumonji domain containing 6)

Exact source: MP:0015008
